decreased spinal cord size
Mus musculus (genes given as human orthologs), Harmonizome dataset MPO Gene-Phenotype Associations

smaller appearance of the spinal cord (Mammalian Phenotype Ontology, MP_0000956)

Link: http://www.informatics.jax.org/searches/Phat.cgi?id=MP:0000956
Set type: phenotype
Association: gene-phenotype associations from phenotyping studies of knockout mice
Measurement: association by various assays depending on phenotype

Genes (8):
AFG3L2, CACNA2D2, NTF3, PTK7, RUNX3, SHH, VPS54, ZNF24
